N-acetyllactosaminide alpha-2,3-sialyltransferase activity
Xenopus laevis, Gene Ontology annotations

Catalysis of the reaction: a beta-D-galactosyl-(1->4)-N-acetyl-beta-D-glucosaminyl derivative + CMP-N-acetyl-beta-neuraminate = an N-acetyl-alpha-neuraminyl-(2->3)-beta-D-galactosyl-(1->4)-N-acetyl-beta-D-glucosaminyl derivative + CMP + H+.

Identifier: GO:0008118
Synonyms: N-acetyllactosaminide alpha-2,3-sialyltransferase
Parent terms: is a sialyltransferase activity
Aspect: molecular function
Evidence codes: IEA electronic annotation

Genes annotated directly (2):
- st3gal4.L (ST3 beta-galactoside alpha-2,3-sialyltransferase 4 L homeolog): enables, IEA
- st3gal3.S (ST3 beta-galactoside alpha-2,3-sialyltransferase 3 S homeolog): enables, IEA
